# endosome to lysosome transport

Organism: Rattus norvegicus
Source: Gene Ontology annotations
Aspect: biological process
Evidence codes: IBA biological aspect of ancestor; IDA direct assay; IEA electronic annotation; IMP mutant phenotype; ISO sequence orthology; ISS sequence or structural similarity

The directed movement of substances from endosomes to lysosomes.

Genes annotated directly (18):
- Becn2 (beclin 2): acts upstream of or within, ISO | involved in, IEA; ISO
- Chmp3 (charged multivesicular body protein 3): involved in, IMP PMID:18076377
- Dennd3 (DENN domain containing 3): involved in, IBA; IEA; ISO
- Fhip1b (FHF complex subunit HOOK interacting protein 1B): involved in, ISS; IBA; ISO
- Hgs (hepatocyte growth factor-regulated tyrosine kinase substrate): involved in, IMP PMID:19808888
- Mgrn1 (mahogunin ring finger 1): involved in, IBA; ISO
- Plekhf1 (pleckstrin homology and FYVE domain containing 1): involved in, IBA
- Plekhf2 (pleckstrin homology and FYVE domain containing 2): involved in, IBA
- Rab7a (RAB7A, member RAS oncogene family): involved in, IBA; ISO
- Rab7b (Rab7b, member RAS oncogene family): involved in, IBA
- Rhob (ras homolog family member B): involved in, ISS; IEA
- Snx16 (sorting nexin 16): involved in, ISS; IBA; IEA; ISO
- Stx7 (syntaxin 7): involved in, IDA PMID:15133481
- Stx8 (syntaxin 8): involved in, IDA PMID:15133481
- Trak2 (trafficking kinesin protein 2): involved in, IDA PMID:17062640
- Tsg101 (tumor susceptibility 101): involved in, IMP PMID:19808888
- Vamp7 (vesicle-associated membrane protein 7): involved in, IDA PMID:15133481; IBA; ISO
- Vps18 (VPS18 core subunit of CORVET and HOPS complexes): involved in, IBA; IEA; ISO

Genes annotated directly: involved in, ISS; ISO (4):
Aktip, Gprasp1, Mtm1, Rab12

Genes annotated directly: acts upstream of or within, ISO (6):
Atg14, Lipa, Cdx2, Snapin, Snx27, Chmp5

Genes annotated directly: involved in, ISO (13):
- Aldh7a1 (aldehyde dehydrogenase 7 family, member A1)
- Hook1 (hook microtubule-tethering protein 1)
- Hook2 (hook microtubule-tethering protein 2)
- Kif13a (kinesin family member 13A)
- Rilp (Rab interacting lysosomal protein)
- Scyl2 (SCY1 like pseudokinase 2)
- Sort1 (sortilin 1)
- Vipas39 (VPS33B interacting protein, apical-basolateral polarity regulator, spe-39 homolog)
- Vps11 (VPS11 core subunit of CORVET and HOPS complexes)
- Vps16 (VPS16 core subunit of CORVET and HOPS complexes)
- Vps33a (VPS33A core subunit of CORVET and HOPS complexes)
- Vps39 (VPS39 subunit of HOPS complex)
- Vps41 (VPS41 subunit of HOPS complex)

Genes annotated directly: involved in, IEA; ISO (6):
- Bin1 (bridging integrator 1)
- Dtx3l (deltex E3 ubiquitin ligase 3L)
- Epg5 (ectopic P-granules 5 autophagy tethering factor)
- Hook3 (hook microtubule-tethering protein 3)
- Tgfbrap1 (transforming growth factor, beta receptor associated protein 1)
- Trak1 (trafficking kinesin protein 1)

Shown not to apply (2):
- Vps33b (VPS33B, late endosome and lysosome associated): involved in, ISO
- Vipas39 : involved in, ISO

Further genes annotated to more specific terms (11):
AABR07028902.1, Ap3d1, Arl8b, Lyst, Mvb12a, Rufy4, Snx32, Tpcn2, Ubxn6, Vcp, Vps4b

Identifier: GO:0008333
Parent terms: is a lysosomal transport; is a vesicle-mediated transport
Child terms with annotated genes: endosome to lysosome transport via multivesicular body sorting pathway (9); endosome to lysosome transport of low-density lipoprotein particle (2); neurotransmitter receptor transport, postsynaptic endosome to lysosome (2)
